Organism: Xenopus laevis
Source: Gene Ontology annotations
Aspect: molecular function
Evidence codes: IEA electronic annotation

Genes annotated directly (2):
- glud1.L: enables, IEA
- glud1.S: enables, IEA

GO term: L-glutamate dehydrogenase [NAD(P)+] activity
Catalysis of the reaction: L-glutamate + NAD(P)+ + H2O = 2-oxoglutarate + NH4+ + NAD(P)H + H+.
Identifier: GO:0004353
Synonyms: L-glutamate:NAD(P)+ oxidoreductase (deaminating)
Parent terms: is a amino-acid dehydrogenase [NAD(P)+] activity
